Disease: Hyperventilation
Species: Rattus norvegicus
Database: Rat Genome Database disease ontology annotations
Description: A pulmonary ventilation rate faster than is metabolically necessary for the exchange of gases. It is the result of an increased frequency of breathing, an increased tidal volume, or a combination of both. It causes an excess intake of oxygen and the blowing off of carbon dioxide.
Identifier: DOID:9006680
Synonyms: hyperventilations
Parent terms: is a Respiratory Signs and Symptoms; is a Respiration Disorders
Child terms with annotated genes: Pitt-Hopkins syndrome (4); Respiratory Alkalosis (1)
Evidence codes: ISO sequence orthology

Genes annotated directly (5):
- Vav3 (vav guanine nucleotide exchange factor 3): ISO from CTD PMID:21115475
- Mef2c (myocyte enhancer factor 2C): ISO from ClinVar PMID:25741868
- Tcf4 (transcription factor 4): ISO from ClinVar
- Lpl (lipoprotein lipase): ISO from ClinVar PMID:23357145
- Ahr (aryl hydrocarbon receptor): ISO from CTD PMID:21115475

Further genes annotated to more specific terms (4):
- Cntnap2 (contactin associated protein 2)
- H1f4 (H1.4 linker histone, cluster member)
- Las1l (LAS1-like, ribosome biogenesis factor)
- Nrxn1 (neurexin 1)
